Organism: Homo sapiens
Source: Comparative Toxicogenomics Database

Marker or mechanism genes (11):
- ALB (albumin): PMID 10916085, 12217854, 18176075, 23994741
- CCL1 (C-C motif chemokine ligand 1): PMID 10385480
- CCL2 (C-C motif chemokine ligand 2): PMID 10385480
- CCL7 (C-C motif chemokine ligand 7): PMID 10385480
- CRP (C-reactive protein): PMID 17014549
- CYP2C9 (cytochrome P450 family 2 subfamily C member 9): PMID 19814645
- CYP2D6 (cytochrome P450 family 2 subfamily D member 6 (gene/pseudogene)): PMID 19814645
- DCN (decorin): PMID 16005714
- NGF (nerve growth factor): PMID 16889433
- REN2: PMID 27428043
- THBS1 (thrombospondin 1): PMID 16005714

Disease: Nephritis, Interstitial
Identifier: MESH:D009395
